Transcription factor: NR2F6 (nuclear receptor subfamily 2 group F member 6)
Species: Homo sapiens
Database: ChEA3 tissue library, ovary
Content: genes co-expressed with the factor in samples of this tissue

Co-expressed genes (300):
CBX2, WIZ, HACL2, ISYNA1, GIPC1, RASSF10, ADGRL1, FAM171A2, FGFRL1, MEX3A, RFX1, PKN1, FAM43A, C1QTNF12, ABHD8, BRD4, UPF1, MAZ, KEAP1, CHERP, PIGQ, RAB11B, CASKIN2, LTBP4, ZNF687,
RAB40C, MMP23A, MAP1S, TMEM221, CXXC5, AKAP8L, JUP, ATN1, CHPF, FBN3, ATP13A1, NOTCH3, REPIN1, FBXO2, LRRTM1, PIK3R2, MVB12A, FBXW9, FZD2, CTD-2105E13.6, SSBP4, LAMA5, EPHB4, AC007192.4, EHMT2,
FASN, KLHL14, ZNF358, CRTC1, KIAA2013, ARHGEF17, IRF2BP1, HCFC1, FKBP8, CTXN1, FGF17, KCNJ12, IGSF8, TMEM161A, TSC2, POMGNT2, ASPNAT, BMP7, MCM2, B4GALNT4, FAM181A, WDR6, PTOV1, CHTF18, CD276,
DDX49, HYAL2, CDC42EP4, INTS1, SOX12, DCAF15, FAAP100, NACC1, WBP1, KLHL26, DVL3, MXRA8, LRP3, ELOA3P, AGRN, SEMA4C, PCGF2, ULK1, CC2D1A, CLDN5, CLDN3, BTBD2, RBM38, SERPINH1, PLXNB1,
TCEA2, GPS1, UBQLN4, SLC35H1, IRF2BPL, ZNF598, MRI1, ERF, VASN, CCDC71, WASH2P, PLXND1, ZNF853, GATD3, PTPN23, YJU2B, SMARCA4, TMEM201, FBXL19, BOC, VPS37D, DNPH1, MIB2, CTDSP1, C1orf159,
CORO1B, PEX10, CLDN9, CLIP3, WDR24, MYO9B, HSPBP1, TTYH2, GNB2, JMJD4, GPR153, THAP4, DENND4B, MED26, ZNF219, LAMB2, SHISA5, ZSWIM4, TRMT1, NDUFB7, RPTOR, SLC27A1, PASK, BABAM1, NTHL1,
TMEM175, LRPAP1, RTN4R, GJC2, MIR1915HG, EFEMP2, RPS21, MTA1, CRIP2, PAX8, NCOR2, ADCY5, RTKN, MYPOP, H2AC25, COL9A2, PKD1P6, CAPN10, MC1R, AHDC1, DUS1L, ZBTB12, WDR86, CAD, FZD10,
JMJD8, PTK7, EMC10, RNF26, COL6A1, ZNF316, VANGL2, CTBP1, SLC25A29, E4F1, SLC38A10, TRMT61A, SLC29A2, DNAAF5, MFAP2, SOX17, TBL2, RP11-53M11.5, DDR1, SIX5, LLGL2, RCOR2, CDC5L, VWA1, SKI,
WFS1, NT5DC2, PDIA2, NELFB, TTYH3, NTN3, ZNF768, FBLN1, ZNF628, TBCD, ANAPC5, CICP14, SETD1A, SAMD11, TELO2, TRIP6, ZIC1, ITM2C, BRME1, CEP131, APCDD1, TMEM59L, MED16, BRAT1, PTPRS,
GAA, INO80B-WBP1, IGFBP2, MED24, IDUA, TRRAP, EFNA2, PALM, EPN3, IER5L, NCDN, ALPL, TBC1D16, OGFOD3, CCDC74A, ESPN, PCNX3, SLC45A4, TBL3, LDB1, LSR, SEMA5B, EPS8L1, NXNL1, TRAPPC5,
CRLF1, RABL6, GLIS2, QTRT1, OXLD1, ZNF787, PALM3, CROCC, H4C14, ARHGAP39, FAAP20, DVL1, CTB-33G10.1, ZNF512B, DDX11, LRP4, TUBB4A, DMWD, PCOLCE, FZD1, PHOX2A, ZNF786, ZNF48, TNFRSF1A, TRIM28,
COL6A2, RAI1, HDAC7, VPS51, GID8, POLD1, CBX8, TCF3, PRKAR1B, ABHD16B, RCC2, GPR137, DIPK1B, PACS2, CTC-360G5.8, PKD1P1, RNF126, WDR18, CTC1, LONP1, ATG4B, STX10, EVA1B, LRRN2, PTBP1P
